# ABalaapppap

Organism: Caenorhabditis elegans
Source: Alliance of Genome Resources curated wild-type expression

embryonic cell

Genes expressed here (2):
- elt-6 (Transcription factor elt-6): (Nematoda Life Stage, in situ reporter) PMID:11532911
- egl-18 (Putative transcription factor egl-18): (Nematoda Life Stage, in situ reporter) PMID:11532911

Identifier: WBbt:0006266
Parent terms: is a apoptotic cell; is a embryonic cell
